PMC7730811-13148 2020 983 MOESM1 ESM.xlsx-Table S3D HNF1A Target Genes-Table S3D HNF1A Target Genes Average Colon HNF1A
Homo sapiens, Enrichr library Rummagene transcription factors

Study: PMC7730811
Set type: gene sets mined from supplementary tables of open-access papers
Resource: https://rummagene.com/

Genes (57):
- AK2 (adenylate kinase 2)
- ASGR2 (asialoglycoprotein receptor 2)
- ATG4C (autophagy related 4C cysteine peptidase)
- BSDC1 (BSD domain containing 1)
- C1S (complement C1s)
- C5 (complement C5)
- C9 (complement C9)
- CCDC198 (coiled-coil domain containing 198)
- CD302 (CD302 molecule)
- CDH8 (cadherin 8)
- CENPO (centromere protein O)
- CLIC5 (CLIC family member 5)
- CPN1 (carboxypeptidase N subunit 1)
- CPQ (carboxypeptidase Q)
- CYP27A1 (cytochrome P450 family 27 subfamily A member 1)
- CYP4V2 (cytochrome P450 family 4 subfamily V member 2)
- F11 (coagulation factor XI)
- FCAMR (Fc alpha and mu receptor)
- FGA (fibrinogen alpha chain)
- GTF2B (general transcription factor IIB)
- HGD (homogentisate 1,2-dioxygenase)
- HMGCR (3-hydroxy-3-methylglutaryl-CoA reductase)
- HNF4A (hepatocyte nuclear factor 4 alpha)
- IL17A (interleukin 17A)
- INSR (insulin receptor)
- LIPA (lipase A, lysosomal acid type)
- MTMR11 (myotubularin related protein 11)
- NR5A2 (nuclear receptor subfamily 5 group A member 2)
- PEX13 (peroxisomal biogenesis factor 13)
- PLA1A (phospholipase A1 member A)
- PRLR (prolactin receptor)
- RNF186 (ring finger protein 186)
- RO60 (Ro60, Y RNA binding protein)
- SEL1L (SEL1L adaptor subunit of SYVN1 ubiquitin ligase)
- SGK2 (serum/glucocorticoid regulated kinase 2)
- SLC17A2 (solute carrier family 17 member 2)
- TARS1 (threonyl-tRNA synthetase 1)
- TFRC (transferrin receptor)
- TMED10 (transmembrane p24 trafficking protein 10)
- UGT1A10 (UDP glucuronosyltransferase family 1 member A10)
- UGT1A7 (UDP glucuronosyltransferase family 1 member A7)
- UGT1A8 (UDP glucuronosyltransferase family 1 member A8)
- UGT1A9 (UDP glucuronosyltransferase family 1 member A9)
- UGT2B10 (UDP glucuronosyltransferase family 2 member B10)
- UGT2B11 (UDP glucuronosyltransferase family 2 member B11)
- UGT2B15 (UDP glucuronosyltransferase family 2 member B15)
- UGT2B17 (UDP glucuronosyltransferase family 2 member B17)
- UGT2B28 (UDP glucuronosyltransferase family 2 member B28)
- UGT2B4 (UDP glucuronosyltransferase family 2 member B4)
- UGT2B7 (UDP glucuronosyltransferase family 2 member B7)
- UQCRC2 (ubiquinol-cytochrome c reductase core protein 2)
- VTN (vitronectin)
- ZNF486 (zinc finger protein 486)
- ZNF506 (zinc finger protein 506)
- ZNF679 (zinc finger protein 679)
- ZNF722 (zinc finger protein 722)
- ZNF735 (zinc finger protein 735)
